# centrosome localization

Organism: Candida albicans SC5314
Source: Gene Ontology annotations
Aspect: biological process
Evidence codes: IBA biological aspect of ancestor

Any process in which a centrosome is transported to, and/or maintained in, a specific location within the cell.

Genes annotated directly (1):
- CAALFM_CR01070WA (uncharacterized protein): involved in, IBA

Identifier: GO:0051642
Synonyms: centrosome localisation; establishment and maintenance of centrosome localization
Parent terms: is a microtubule organizing center localization
